Organism: Homo sapiens
Source: Harmonizome dataset DepMap CRISPR Gene Dependency
Set type: cell line
Association: gene-cell line associations by sensitivity of cell line to gene knockdown
Measurement: relative cell proliferation

Genes (1037):
ZNF215, CCDC186, GLRA2, CCDC70, TLR7, POLK, MTMR8, ITGA2, PHOSPHO2, PEG3, TINAG, SPANXN4, PHACTR2, LMX1A, CCNA1, RBAK, RFESD, FCER1A, ZNF99, CD1C, RAD51AP1, CCDC63, ZNF267, ZNF564, RNASE4,
BPIFC, ARFGAP3, SLAMF1, PRKAG2, CMA1, SCN3A, UEVLD, ZNF345, PHTF2, MS4A1, MS4A6A, SLC25A21, FBXO25, ZNF25, CASP3, ZNF107, IFIT1, GBP7, CALCOCO2, SCN7A, PAM, ZNF547, HAPLN1, ABCB5, NUCKS1,
OOSP2, CIBAR1, S100G, KIAA0753, DHRS12, TYK2, PTCD2, CNKSR3, RALGPS1, UGT2B15, C9orf153, GRAMD2B, ERLN, HYAL4, VN1R1, CFAP58, BBS10, SPAM1, SLC25A40, NMI, ZNF555, MCMDC2, VN1R2, RNF180, HMGB4,
MAK, SMIM20, ZNF383, ADAM17, CTSG, ZNF426, RNASE12, CROT, ZNF480, TPH1, KCNAB1, METTL21C, TMEM184C, ZNF175, CPXCR1, ADGRG1, PARP8, ZMYM1, CPA3, TAAR2, ZBTB41, CEP126, MIPOL1, ADGRL4, CDK14,
FAM220A, GPR139, CYTH3, MTNAP1, ATOSB, PNLIPRP1, TCEAL7, CACNG3, TDRD10, HR, NTS, IFNA5, PRR9, ODAPH, DENND5B, ZCCHC3, RUNDC3B, SERPINB8, DHRS3, AKNAD1, RGS13, LACC1, SNX6, FAM177A1, ZNF570,
KRTAP3-2, PLPP1, FAM217B, MAP2K4, RBMS1, ZFHX2, GSTM2, SFXN3, PLCL2, NDRG2, PRRT2, MTMR3, ZNF844, AK1, ARRB2, SPINK14, ZNF189, CEP95, CSTPP1, PCK2, CCDC148, FBXO44, SPANXN2, CD200, BMP2,
VANGL1, CD1E, NEK5, NT5C3A, PDK4, DORIP1, ZFP62, TAF7L, TIGD4, CAPZA3, FAIM, ZNF222, ARL1, PSG8, AFG1L, FLG2, PALS2, USP46, ZRANB1, RNASE2, ZNF461, KCNAB3, TNP1, TMEM42, EFHB,
GLYATL2, ANGPTL5, YIPF1, TAS2R7, ARL6IP1, C2orf76, COCH, ELAPOR2, CCNB2, PACRG, PRR27, APIP, SPMIP7, RAD9B, SGCB, KLRD1, CFHR5, NANP, CD86, HYCC1, ITGB1BP1, SULT2A1, SETDB2, COX7B2, SPMIP9,
SYCP1, SLC30A6, RABEP1, FCRL4, RNASE13, MS4A14, CCDC30, PNPLA8, RBM11, KCNA4, IPCEF1, DEPDC7, REM2, SNTN, PIAS2, ADAM2, MAN1B1, VNN2, CRIP3, C2orf80, PPP3CB, SAT2, CYLC1, FER, APPL1,
EFNB2, SAMD9L, GALK2, SLC7A13, UGT1A5, CCDC169, HDGFL3, CDKL5, CYP2B6, ENTR1, CBX5, C16orf96, LRIF1, FBXW10, CALR3, SPMIP4, TMEM182, ZBTB8A, CCDC69, ERP44, FAM171B, BEX4, ANKMY2, COMMD1, DAZL,
LEPROT, KPTN, KCNA2, CHST10, TAAR1, NUCB2, SLC9A9, IL25, PPT2, SLC22A10, CTXN2, GANC, FXYD6, AKAP6, DNAI3, HSPA12A, DDX50, SEMG1, LRTM1, PIK3R3, EYS, MTMR10, PRRG1, MAGEC1, CLEC17A,
CPA6, ZNF75A, XPA, ZNF212, SERPINB6, DCANP1, TCEAL1, DCUN1D4, SLC22A17, NSFL1C, FERMT1, SCIN, IL18RAP, SPAG8, ABITRAM, STAM2, USF3, RMDN2, PGM2L1, MUCL3, CTSA, ZNF529, MS4A10, FDCSP, CNGA1,
GNB1, CALB2, PRELP, ZNF675, PPP2CB, IRF9, ZNF728, POC5, C6orf58, PDK1, ZFAND6, TEX101, EFS, ZNF841, TNMD, GALNT5, RNF212B, RAPGEFL1, WFDC10A, SPDYA, ZNF165, DYNLT2, CFAP47, DEUP1, ABRAXAS2,
CCNYL1, RNF217, ZNF780B, SLC6A4, LPCAT2, RCN2, PLEK, VGLL3, SERPINB5, CBX3, RGS11, ARAP2, NECAB2, BST1, LIPA, RFTN1, KIF2A, SLC25A24, CLGN, CD63, DENND1C, MARCKSL1, ABCD2, CYP2R1, MTMR2,
KRTAP9-1, MC4R, MOCS2, EDF1, EDDM3B, RNF24, PDCL2, ZNF727, RWDD2B, ZNF483, ARHGAP30, ARHGAP5, SPINK2, MORN2, CUTC, FABP2, ZNF782, SPATA31F1, ZNF33A, ZNF280D, TULP2, ZNF776, FAM47B, C16orf89, TPD52L1,
ZDHHC7, DYNC2LI1, DNAAF6, SLC10A5, ZNF708, ABCA6, ZNF726, CYSLTR1, KRCC1, PAGE4, TCEAL9, ARL6, ZNF436, MAJIN, ADPRM, CACNA2D1, ANGPT1, ZNF709, MS4A7, SLCO1B1, UBR2, DDX19B, HEMGN, CCP110, TM9SF1,
TMEM248, FKBP7, TMEM156, FAM133A, VCF1, KIAA1958, RNASET2, ATOH8, INSYN2A, UBE2U, IFNAR2, TAS2R39, PRELID2, GLUD2, RBFOX3, SCEL, CLXN, FAM9B, BTRC, RAB3IL1, HIBCH, PLEKHA8, CNTROB, ARSK, BNIP3,
SEC14L2, MS4A3, ARNT, ZNF677, TEAD3, OPRPN, SMYD1, UGT1A9, ZNF652, SLCO4C1, MRPL30, ZNF594, PARP2, MYF6, SGIP1, SAA4, CCNB1IP1, UBE2B, MAP2K5, AGR3, SLFN12L, ZFYVE27, BLOC1S6, RNFT1, DEK,
GAB1, FSHR, SPATA9, PRR14L, C1orf54, STAT1, VGLL2, BSPH1, CD244, MS4A5, SPMIP5, FGF21, VPS50, IQCB1, DESI2, USP40, ASIP, DMTN, THNSL1, CYP4F12, TRIO, COMMD8, RNASE3, SETMAR, SYT4,
ZNF343, S100A10, LECT2, CYP3A43, BMP3, LYPLAL1, LSMEM1, ZBED11, CAPRIN1, GHRHR, KLF1, ZNF358, ZNF14, SH2D4A, ZNF736, GLYATL3, RRP8, REG3A, ERAP2, FNDC7, C1orf21, F2R, IFTAP, CD2, ERBB3,
TUBA8, ZNF2, XKR9, ACVR2A, PTRH2, SPA17, HDLBP, TMEFF1, HENMT1, GPR52, IFNE, TBX15, GK2, DNAJB2, CCIN, ZNF502, CTSL, ELAVL4, PKNOX2, GLB1L, WDR93, IL2, SLC39A11, BARHL2, CCL7,
FOLH1, ELL2, GARNL3, SLC44A3, CARD8, CDYL2, SLC35G2, KRT12, CCDC152, RPA4, TBATA, SPINT4, TAS2R5, MARF1, THUMPD2, ALPK1, NIBAN1, EML4, ABCA8, RBFOX2, NEMP2, CSRP3, PICK1, C3orf22, C11orf16,
HSF2, TPD52L2, ARHGEF33, CCDC181, CSRP1, KRTAP27-1, SPEF1, TNNI3, SLC39A12, CLN5, NCKAP5L, RTCA, SIRT4, PRKD1, CCL1, HOXC6, CAGE1, STXBP6, PACRGL, CD48, RELCH, KERA, TSHB, SANBR, PIGB,
TBC1D19, AIDA, GALNS, ARHGAP6, AKTIP, TMEM196, CDADC1, TASL, CRIPT, RNF38, ARMH1, CCDC172, ZNF439, RAB4B, TOMM6, KRTAP25-1, LPA, KLHL5, SNTA1, CACNG6, ARL3, NR5A2, NOXRED1, CARMIL3, CLRN3,
MPIG6B, ANKRD23, LYSMD3, XKR3, CIITA, GSDMC, DCLK3, CIMAP3, SULT1E1, UGT3A2, FXYD4, CETN2, LZIC, AMDHD1, SGPP2, CHRNA7, MAGEB18, GPR183, ZNF132, KRT10, GADL1, HOXC4, NDEL1, FAM227B, AQP9,
STX3, SERTAD3, ZNF585B, ENPP4, CSF1, RCN1, CEP97, YIPF4, LRRC52, COXFA4L3, HEPH, PAK2, CD180, TRAFD1, MANEA, PSG6, MS4A12, ATG4A, GCA, MLF1, SULT1C2, NTAQ1, DMC1, BBS4, TMEM68,
RBM43, CCL17, CCL11, CNN1, ABHD17B, MRPL1, NCOR1, RRH, PDE7A, ERBIN, C21orf140, ALG5, DYM, ZCWPW2, ELMOD1, MAGI2, C8orf76, FNBP1, SLC25A25, SSR2, EXTL3, TRAM1L1, TFPI, CEACAM4, CYP3A5,
KPNA4, ITGB3BP, IL1RAPL2, S100PBP, RAB12, DEFB129, SCN10A, IQUB, TM2D1, PGBD1, ACOT12, C4orf17, FERRY3, LRRC27, CYP4A11, CYFIP1, HSPH1, FOXF2, PSMB11, DSEL, NHLRC3, CGAS, TBC1D8B, TRIM36, BABAM2,
IFT81, CRYBA1, TBC1D32, ANGEL2, ZNF559, ANG, PCDHGB1, RBM12B, BBS7, TESK1, ITGB8, KCNA10, BOLA3, ST3GAL2, PPL, SMIM19, ZYX, PPP1R3A, MARK1, LCA5L, ZNF286A, CX3CR1, CIMIP1, NTMT2, FAR2,
ZNF441, MBD3L1, SSR3, SLC16A4, C12orf42, CMTM6, HOOK1, SLC46A2, HNRNPH3, SALL2, ZNF681, KCTD18, CYP4F3, NHS, GPR22, ARMC1, TMED6, TOM1L2, AHR, ZNF879, CFAP77, IRS4, ZNF679, ZNF772, SH3BGRL2,
CMYA5, AMPD1, SLC28A2, SERPINB9, TMEM165, CAB39, TNFRSF10C, PIR, DPY19L4, LGI2, AZGP1, ST3GAL6, SPANXN3, TM2D2, DENND10, MAN2A1, PAK1, APCS, TM2D3, PANK2, WDR41, SERPIND1, ADGRE3, LIPK, FYB2,
EIF4G3, RRAS2, TAS2R20, EN1, FAN1, NGF, TRMT11, IL36R, CKAP2L, KHDRBS3, MIA2, RPL39L, TLR10, DEFB115, PANK1, FLVCR2, ADAMTS10, TEKT1, SUCLA2, PCGF5, SIRPD, CPAMD8, CDH18, CDH24, GDNF,
FCRL2, RDH8, KRT9, CFAP36, CHI3L2, GZMA, MEDAG, NPVF, CCDC91, HESX1, MAGEB1, RNF182, TJAP1, CFL2, CCDC68, PTAFR, SPAG9, PRAME, SULT1C3, ILRUN, CALN1, TP53BP1, USP29, NYNRIN, RNASE10,
ACKR4, RBPMS, ZNF177, KLHL41, LYRM2, SNX32, PLA2G7, PCDHGC4, SPEF2, CCL13, MGAT4A, KRABD2, CCDC39, ZNF490, METTL4, PRR11, HMGN4, ZNF182, SERP1, FAM91A1, LPCAT3, HSBP1, SLC7A7, NPS, TRABD2A,
HOOK3, RNASE6, TIMD4, ADORA1, R3HCC1L, ZNF248, ZNF878, LMOD3, RPRD1A, IL7, IFI30, GTF2A1L, ZNF430, BANF2, COX19, CD302, ITGA1, ZNF425, USP30, SMCO3, SNX30, CMTM5, FOXK1, ZNF214, TEX47,
MYCBPAP, ZNF880, SERPINI1, NAALAD2, NIT2, TOB1, MRPL11, EGFR, MBD5, S100B, MTERF1, PTCH1, PLG, ZFP28, PIGP, NAB1, SESN3, KRT13, ICAM2, XIRP2, CMIP, CLCC1, A4GNT, PCDHB7, RUBCNL,
TMEM14B, CDKL3, SEPTIN4, CACNG2, DTWD1, SP2, STK39, ATXN1L, ZNF416, GYS1, GABRA1, MAEA, STRN3, AFTPH, LOX, FSCB, GBP5, CD9, HSF5, KRTAP4-9, TAS2R13, TRIM6, CLCA1, THAP2, FABP7,
CA5A, PFDN4, STAT4, PTER, ZNF682, TCTN3, ANP32D, TAS2R8, LRRC28, SAT1, ARHGAP35, PCNP, MGAT4D, RPS6KB1, BEX5, BAZ2B, TNFSF8, CYP1A1, MNS1, RGS22, HLA-DMA, IRAK4, EXT1, EHBP1L1, PPM1K,
SHOC2, PCMTD1, PPP1R14D, RAB28, LCN8, SPZ1, ZNF721, MRPL54, PSME1, NOS1, PPBP, NAA16, BBOX1, SMS, ITGAX, TEX55, OTUB1, GLTPD2, SIRT2, THAP5, TESK2, NALF2, STARD4, RHEBL1, SCAF1,
BCORL1, ZNF711, CALD1, LMOD1, DDX4, SH3BGR, TXNDC9, MRPL42, YAP1, DSG4, DYRK1A, ZNF83, RIPK3, FBXL4, CYSLTR2, PHLDB2, UBE2K, ZNF160, PCBD2, NFATC4, MAN2B1, METTL15, SCG5, ZNF404, ZNF500,
CLIC2, HACD4, TLK1, ZNF81, TMEM17, SLC25A45, TFAP4, TNFSF12, CAMK4, PUS10, UQCC4, KRTAP19-6, GARIN6, VPS33B, ZFP36L1, CFH, HSBP1L1, LEKR1, CD55, SKAP1, ZNF484, SCAND3, TRPC4AP, GALNT13, ZFYVE16,
STARD6, LARP7, PCDHGA2, CYP2C8, NARF, VOPP1, DCLRE1A, TMEM178A, KLB, PAPOLA, FRRS1L, ZNF585A

Gene list: DOK
Link: https://depmap.org/portal/cell_line/ACH-002234
